Organism: Danio rerio
Source: Alliance of Genome Resources disease annotations
Evidence codes: IEA electronic annotation

Associated genes (1):
- pdss1 (prenyl (decaprenyl) diphosphate synthase, subunit 1): implicated via orthology, IEA based on PDSS1 (Hsa)

Disease: primary coenzyme Q10 deficiency 2
A primary coenzyme Q10 deficiency that has material basis in an autosomal recessive mutation of the PDSS1 gene on chromosome 10p12.1.
Identifier: DOID:0070239
Synonyms: COQ10D2; deafness-encephaloneuropathy-obesity-valvulopathy syndrome; hearing loss-encephaloneuropathy-obesity-valvulopathy syndrome; PDSS1-RELATED CONDITION
Parent terms: is a coenzyme Q10 deficiency disease
